GO term: negative regulation of timing of catagen
Species: Rattus norvegicus
Database: Gene Ontology annotations
Description: Any process that stops, prevents, or reduces the frequency, rate or extent of timing of catagen, the regression phase of the hair cycle.
Identifier: GO:0051796
Parent terms: is a negative regulation of hair follicle maturation; is a regulation of timing of catagen
Regulates: negatively regulates catagen
Aspect: biological process
Evidence codes: ISO sequence orthology

Genes annotated directly (1):
- Cdh3 (cadherin 3): involved in, ISO
